GO term: GDP-dissociation inhibitor activity
Species: Arabidopsis thaliana
Database: Gene Ontology annotations
Description: Prevents the dissociation of GDP from a GTPase, thereby preventing GTP from binding.
Identifier: GO:0005092
Synonyms: GDI
Parent terms: is a GTPase regulator activity
Child terms with annotated genes: Rab GDP-dissociation inhibitor activity (3); Rho GDP-dissociation inhibitor activity (3)
Aspect: molecular function
Evidence codes: IBA biological aspect of ancestor; IEA electronic annotation

Genes annotated directly (2):
- AT1G36730 (Translation initiation factor IF2/IF5): enables, IBA
- AT1G77840 (Translation initiation factor IF2/IF5): enables, IBA

Genes annotated directly: enables, IEA (4):
- GDI1 (guanosine nucleotide diphosphate dissociation inhibitor 1)
- GDI (GDP dissociation inhibitor family protein / Rab GTPase activator family protein)
- REP (Rab escort protein)
- GDI2 (RAB GDP dissociation inhibitor 2)

Further genes annotated to more specific terms (3):
- AT1G12070 (Immunoglobulin E-set superfamily protein)
- AT1G62450 (Immunoglobulin E-set superfamily protein)
- SCN1 (Immunoglobulin E-set superfamily protein)
